Organism: Homo sapiens
Source: DGIdb

Targets (4):
- FGFR2 (fibroblast growth factor receptor 2): antibody; TALC, TdgClinicalTrial
- FGFR1 (fibroblast growth factor receptor 1): antibody; TALC, TTD, TdgClinicalTrial
- FGFR4 (fibroblast growth factor receptor 4): TdgClinicalTrial
- FGFR3 (fibroblast growth factor receptor 3): antibody; TALC, TdgClinicalTrial

Compound: FP-1039
